# RFX8 (regulatory factor X8)

Organism: Homo sapiens
Source: ChEA3 tissue library, other lower GI
Content: genes co-expressed with the factor in samples of this tissue

Co-expressed genes (300):
XAGE1B, XAGE1A, SPANXA1, SPANXA2, IGHV3OR16-8, SOX1, IGHV3OR16-10, STYXL2, SOX14, CES1P2, APCDD1L, IGKV1-13, MAGEB2, KRT79, RP11-813N20.2, RP11-468N14.10, SPANXB1, LRRC38, UGT2B26P, CALCA, IGLV6-57, HHIPL2, AKR1C1, IGHG2, AREG,
RP11-1137G4.4, RPL23AP39, OR5M6P, IGHV3-60, OR4A1P, LCE3D, IGLVI-56, PCOLCE2, RP13-644M16.1, PTPRO, RP11-468N14.6, FOXG1, KRTAP13-2, DDX43P3, DAMA-236L13.19, IGHV3OR16-9, LY6G6D, PSMC1P5, PRAC1, LCE2D, RP11-738O11.12, RP3-455E7.1, RP4-614C10.5, AP000949.1, RFPL4AP6,
SLCO1B3, CTB-60B18.15, KRT43P, RPS26P24, NOX1, PCMTD1P3, MAGEA2B, CRYAA, RP11-536C10.5, IL36B, AP000647.3, OR5D13, OR10N1P, RP11-361F15.5, IGHV3-43, SPANXN1, IGLV2-33, RP13-644M16.2, HMGN1P11, BPIFB5P, IGHG3, ERFE, TULP3P1, PPIAL4C, IGHV3-75,
IGHG4, KCNN4, CTB-31N19.4, AC013444.1, RGS21, RP11-80F22.8, CTD-3214H19.16, KRTAP10-6, IGHV7-56, RP11-1212A22.8, RP11-125O5.2, AC103563.4, C10orf90, OR5L2, IGHV3-65, IGHV3-6, FUCA1P1, IGKV2-40, RPSAP39, IGHV2-26, RP11-1267H10.4, TRBV8-2, OR6B3, IGHVII-31-1, PPP1R12BP2,
SERPIND1, UGT1A11P, AC009286.1, LL22NC03-24A12.9, SRXN1, RP11-468N14.4, RP11-19J5.1, RP11-463H24.1, IGKV3D-15, RP4-800G7.1, LHX3, ALG1L14P, MARCHF11, PRNP, RP11-443P15.2, SPANXD, IGHJ5, CFHR2, RP11-83M16.1, OR2L2, RP11-88L20.1, RP11-508N22.6, CD70, RP11-1267H10.1, PPBPP2,
ASPH, IGKV2-26, GGH, CTHRC1, FOXQ1, IGKV2OR2-1, LL22NC03-88E1.18, IGHV1OR15-9, HOXB9, LIPM, RP11-298A10.2, PHLDA1, IGLV8-61, OR10J6P, CFHR5, RPSAP71, CEACAM5, OR11M1P, IGHV1OR15-6, IGKV1OR-2, IGLV3-29, KRT6B, IGKV1-33, UGT2A1, IGLV3-21,
SLC7A11, KRTAP4-1, TFF1, RP11-328P23.2, FZD10, IGHV3-38, IGHV1-12, RP11-122L4.2, ATP5MC1P6, RP11-414C16.1, PROSER1, RP11-812E19.9, RNF43, RBMXP2, IGKV1OR2-1, RP11-290I21.2, L1TD1, FGFR3P5, FERMT1, IGHV4-61, PYGB, TRIM9, RP5-991C6.2, RPS28P7, BAAT,
AZGP1, CEACAM6, SPOPL, SCML2P1, AZGP1P1, IGKV6D-21, FOSL1, IGKV3-20, IGHV3-62, RP13-644M16.5, RP11-834C11.12, AC090094.1, RP11-618I10.2, UGT1A9, PRDM12, NEFLP1, UGT2A3, HS6ST2, SPRR2D, IGKV1-6, RP11-404G16.2, RP11-697H10.1, SEMA7A, GLYATL1P4, RP4-609E1.2,
IGHV3-11, AMELX, SERPINE2, DKK4, HNRNPA1P26, GPX2, TRBV3-1, UGT2A2, AQP7P3, UGT2B27P, IGHV4-39, IGHV1-67, RP11-1379J22.7, CPNE7, RUBCNL, SPOCD1, CFHR4, TNFRSF6B, TRIML1, IGLC1, RP11-5P18.10, FRG2EP, NFE2L3, NTMT2, IGKV1D-35,
IGKV2D-40, IGHG1, CXCL3, ALX1, RP11-1267H10.3, MTCO3P5, UGT2B4, HOXD13, NXPE4, RAB5IF, SERPINB5, ASB1, CACNA2D4, IGKV1OR2-11, IGKV1OR2-9, CPN1, SLCO1B1, CTA-444M12.3, MAPK6P2, PRR35, GAL3ST2, RP11-468N14.09, ESM1, CICP13, RPL39P38,
F9, CTD-2005D20.1, IGLV2-5, IGHV1-14, RP11-441M10.1, PON1, IGKV1D-39, GYS2, GOLGA6B, TXNRD1, SDC1, PLG, AXIN2, CLCNKB, UGT2B7, M6PR, BNIP3P41, RP1-149A16.16, TMEM174, IGHV6-1, UGT2B10, UGDH, IGKV3-7, ZNF773, C3P1,
IGLV2-11, SLC22A24, APCS, RP11-310E22.6, IGHJ4, CTC-224D3.1, RFPL4B, APOA5, CT83, AC019178.3, APOA2, AMBP, FOXI1, CRP, STEAP1, RP11-320N7.1, DTNA, TF, PGDP1, APMAP, UMOD, HPX, C9, ITGB3, IGLV3-1
